Hand-Schuller-Christian disease
Homo sapiens, Enrichr library Rare Diseases GeneRIF ARCHS4 Predictions

Set type: genes associated with a disease
Resource: https://www.ncbi.nlm.nih.gov/gene/about-generif

Genes (200):
ARHGAP25, MGAT1, CCR1, NCF4, TLN1, IRF1, FERMT3, PPM1M, TEP1, LILRB4, ZC3H12A, NCF1, ITGAX, MYO1G, NCF2, CTSZ, KLF13, TNIP1, THEMIS2, WAS, SUN2, VASP, PARVG, TBC1D2B, STK10,
RIN3, CD4, NADK, SIRPA, PLEK, AP5B1, ADORA2A, PSTPIP1, IL10RA, CTSS, ADCY7, ARAP1, ARHGAP9, ELF4, RHOG, LILRB3, EHD1, MYO9B, PRKCD, JAK3, RASSF5, SH3BP1, GPSM3, STAT5A, GRN,
TLR2, RELT, CD48, GBP2, RASAL3, TBXAS1, PARP14, SAMSN1, APBB1IP, AMPD3, LCP2, MAPKAPK2, MX2, ARHGAP30, RNF19B, HK3, RELB, SELPLG, CYBB, PILRA, AKNA, SLC15A3, GMIP, LILRB1, OSCAR,
GPR132, NINJ1, BCL3, CSK, NBEAL2, SASH3, LYN, CD68, PIK3R5, CYTH4, TAP1, CHST11, NFKB1, TNFRSF14, ADGRE2, LCP1, ITGAM, MPEG1, RAPGEF1, SLC43A2, TNFAIP2, LITAF, TYROBP, IRF5, UNC93B1,
OGFR, STXBP2, HELZ2, SMAP2, GRK2, TCIRG1, EHBP1L1, PTAFR, PTPN6, GRAMD1A, TRIM25, AOAH, NCKAP1L, ARHGEF2, SHKBP1, ARHGAP27, CYTH1, RUNX3, SBNO2, HCLS1, TMEM127, TRAF1, CORO1A, LSP1, NCF1B,
DOCK2, ARHGAP4, DOK2, VSIR, LILRB2, ARHGEF1, TNFRSF1B, APOBR, NOD2, CSF2RB, TGFB1, PLEKHO1, TYMP, CD53, ADA2, FMNL1, PLEKHO2, ELL, SIPA1, MOB3C, ADAM8, SIGLEC1, LAPTM5, HCK, CYBA,
CDC42SE1, ADGRE5, TNFAIP8, EMILIN2, DHX58, GNAI2, VAV1, RAC2, ARHGAP45, IL4R, MOB3A, TLR8, PLCB2, IKZF1, CASP4, DOCK8, SLAMF7, RPS6KA1, STX11, ICAM1, EVI2B, WIPF1, HLA-A, ARPC1B, HLA-B,
SPI1, TLR4, CCR5, FGR, MYO1F, STAT6, PPP1R18, PIK3CD, LGALS9, PTPRC, HLA-E, NLRC5, C5AR1, TYK2, PIK3AP1, ARRB2, IL6R, NFKB2, SIGLEC9, MAN2B1, EFHD2, IL17RA, MSN, PTPRE, SQOR
